Structure: primitive ventricle cardiac jelly
Species: Mus musculus
Database: Alliance of Genome Resources curated wild-type expression
Identifier: EMAPA:16351
Parent terms: is a cardiac jelly; part of primitive ventricle
Aspect: anatomical structure

Genes expressed here (1):
- Hapln1 (hyaluronan and proteoglycan link protein 1): (TS17, immunohistochemistry) PMID:23468913
